positive regulation of aconitate hydratase activity (GO:1904234)
Homo sapiens, miEAA, GO Annotations indirect mature

microRNAs (134):
hsa-miR-640, hsa-miR-6821-3p, hsa-miR-5692b, hsa-miR-103b, hsa-miR-1908-5p, hsa-miR-2681-5p, hsa-miR-147b-3p, hsa-miR-559, hsa-miR-369-3p, hsa-miR-4284, hsa-miR-4664-5p, hsa-miR-3916, hsa-miR-4736, hsa-miR-1252-3p, hsa-miR-519d-5p, hsa-miR-4306, hsa-miR-764, hsa-miR-7158-3p, hsa-let-7d-5p, hsa-miR-18b-5p, hsa-miR-194-3p, hsa-miR-936, hsa-miR-3934-5p, hsa-miR-5693, hsa-miR-212-5p,
hsa-miR-4735-3p, hsa-miR-4680-5p, hsa-miR-6812-5p, hsa-miR-6819-5p, hsa-let-7b-5p, hsa-miR-3665, hsa-miR-4635, hsa-miR-6515-3p, hsa-miR-6787-5p, hsa-miR-3165, hsa-miR-6082, hsa-let-7g-5p, hsa-miR-6878-3p, hsa-miR-1224-3p, hsa-miR-3125, hsa-miR-6893-5p, hsa-miR-1307-3p, hsa-miR-4757-5p, hsa-miR-1193, hsa-miR-548c-3p, hsa-miR-4738-3p, hsa-miR-18a-5p, hsa-miR-6859-5p, hsa-miR-4644, hsa-miR-1827,
hsa-miR-124-3p, hsa-miR-6744-3p, hsa-let-7i-5p, hsa-miR-202-3p, hsa-miR-940, hsa-miR-589-5p, hsa-miR-3663-5p, hsa-miR-545-5p, hsa-miR-4651, hsa-let-7f-5p, hsa-miR-8066, hsa-miR-6742-5p, hsa-miR-506-3p, hsa-miR-6741-3p, hsa-miR-6506-5p, hsa-miR-98-5p, hsa-miR-374b-5p, hsa-miR-3129-5p, hsa-miR-663a, hsa-miR-185-5p, hsa-miR-222-5p, hsa-miR-6131, hsa-miR-4536-5p, hsa-miR-500b-3p, hsa-let-7e-5p,
hsa-miR-620, hsa-miR-30d-3p, hsa-miR-6866-5p, hsa-miR-4458, hsa-miR-374a-5p, hsa-miR-30e-3p, hsa-miR-30a-3p, hsa-miR-4638-5p, hsa-miR-4276, hsa-miR-370-5p, hsa-miR-299-3p, hsa-miR-145-5p, hsa-miR-342-5p, hsa-miR-6778-3p, hsa-miR-4740-3p, hsa-miR-3118, hsa-miR-3662, hsa-miR-619-5p, hsa-miR-658, hsa-miR-4726-3p, hsa-miR-5192, hsa-miR-5002-3p, hsa-miR-522-3p, hsa-miR-193b-5p, hsa-miR-7153-3p,
hsa-miR-100-5p, hsa-miR-6813-3p, hsa-miR-1270, hsa-miR-199b-3p, hsa-miR-4521, hsa-miR-624-3p, hsa-miR-6890-3p, hsa-let-7a-5p, hsa-miR-5692c, hsa-miR-4539, hsa-miR-1285-5p, hsa-miR-6815-3p, hsa-miR-8056, hsa-miR-203b-3p, hsa-miR-6737-5p, hsa-miR-134-5p, hsa-miR-125a-3p, hsa-miR-411-5p, hsa-miR-608, hsa-let-7c-5p, hsa-miR-650, hsa-miR-4500, hsa-miR-3612, hsa-miR-4772-3p, hsa-miR-6790-3p,
hsa-miR-6808-5p, hsa-miR-21-5p, hsa-miR-7705, hsa-miR-935, hsa-miR-378a-5p, hsa-miR-1304-3p, hsa-miR-210-3p, hsa-miR-199a-3p, hsa-miR-6747-5p
